Gene set: LINC00523
Species: Homo sapiens
Database: Enrichr library lncHUB lncRNA Co-Expression
Set type: genes whose expression correlates most with the named gene across public RNA-seq samples
Resource: https://amp.pharm.mssm.edu/lnchub/

Genes (100):
- ACE2 (angiotensin converting enzyme 2)
- ALKAL2 (ALK and LTK ligand 2)
- AMHR2 (anti-Mullerian hormone receptor type 2)
- ANKDD1A (ankyrin repeat and death domain containing 1A)
- AP2A1 (adaptor related protein complex 2 subunit alpha 1)
- AS3MT (arsenite methyltransferase)
- ASB4 (ankyrin repeat and SOCS box containing 4)
- ASH2L (ASH2 like, histone lysine methyltransferase complex subunit)
- BORCS7-ASMT (BORCS7-ASMT readthrough (NMD candidate))
- C2CD2 (C2 calcium dependent domain containing 2)
- CCDC184 (coiled-coil domain containing 184)
- CCN3 (cellular communication network factor 3)
- CDH12 (cadherin 12)
- CIMIP2B (ciliary microtubule inner protein 2B)
- COX4I2 (cytochrome c oxidase subunit 4I2)
- CYB5B (cytochrome b5 type B)
- CYP11A1 (cytochrome P450 family 11 subfamily A member 1)
- CYP11B1 (cytochrome P450 family 11 subfamily B member 1)
- CYP11B2 (cytochrome P450 family 11 subfamily B member 2)
- CYP17A1 (cytochrome P450 family 17 subfamily A member 1)
- CYP21A2 (cytochrome P450 family 21 subfamily A member 2)
- DDX24 (DEAD-box helicase 24)
- DLK1 (delta like non-canonical Notch ligand 1)
- EXOC3L1 (exocyst complex component 3 like 1)
- FAM43B (family with sequence similarity 43 member B)
- FDX1 (ferredoxin 1)
- FDXR (ferredoxin reductase)
- FIMP1 (fertilization-influencing membrane protein 1)
- FLYWCH2 (FLYWCH family member 2)
- GNG3 (G protein subunit gamma 3)
- GNRHR (gonadotropin releasing hormone receptor)
- GPR149 (G protein-coupled receptor 149)
- GRAMD1B (GRAM domain containing 1B)
- GSTA3 (glutathione S-transferase alpha 3)
- GSTA4 (glutathione S-transferase alpha 4)
- GUCA1C (guanylate cyclase activator 1C)
- HCRTR2 (hypocretin receptor 2)
- HIGD1C (HIG1 hypoxia inducible domain family member 1C)
- HMGCR (3-hydroxy-3-methylglutaryl-CoA reductase)
- HOXA5 (homeobox A5)
- INHA (inhibin subunit alpha)
- IZUMO1 (izumo sperm-oocyte fusion 1)
- JAZF1 (JAZF zinc finger 1)
- KCNA4 (potassium voltage-gated channel subfamily A member 4)
- KCNJ5 (potassium inwardly rectifying channel subfamily J member 5)
- KCNJ6 (potassium inwardly rectifying channel subfamily J member 6)
- KCNK3 (potassium two pore domain channel subfamily K member 3)
- KLHDC8B (kelch domain containing 8B)
- LILRB5 (leukocyte immunoglobulin like receptor B5)
- LIN7B (lin-7 cell polarity scaffold B)
- LINC02898 (long independently transcribed non-coding RNA 2898)
- LONP1 (lon peptidase 1, mitochondrial)
- MAMSTR (MEF2 activating motif and SAP domain containing transcriptional regulator)
- MAP3K15 (mitogen-activated protein kinase kinase kinase 15)
- MC2R (melanocortin 2 receptor)
- MCF2 (MCF.2 cell line derived transforming sequence)
- MGARP (mitochondria localized glutamic acid rich protein)
- MOB4 (MOB family member 4, phocein)
- MYBPC3 (myosin binding protein C3)
- NDN (necdin, MAGE family member)
- NPTX2 (neuronal pentraxin 2)
- NR5A1 (nuclear receptor subfamily 5 group A member 1)
- PDE2A (phosphodiesterase 2A)
- PEG3 (paternally expressed 3)
- PLBD2 (phospholipase B domain containing 2)
- PNKP (polynucleotide kinase 3'-phosphatase)
- POR (cytochrome p450 oxidoreductase)
- PPP1R17 (protein phosphatase 1 regulatory subunit 17)
- PPP2R1A (protein phosphatase 2 scaffold subunit Aalpha)
- PRKACA (protein kinase cAMP-activated catalytic subunit alpha)
- PTOV1 (PTOV1 extended AT-hook containing adaptor protein)
- QPCT (glutaminyl-peptide cyclotransferase)
- RIMS2 (regulating synaptic membrane exocytosis 2)
- RNASE11 (ribonuclease A family member 11 (inactive))
- RORA (RAR related orphan receptor A)
- RUNDC3B (RUN domain containing 3B)
- SCARB1 (scavenger receptor class B member 1)
- SERPINA5 (serpin family A member 5)
- SH3BP5 (SH3 domain binding protein 5)
- SHISA8 (shisa family member 8)
- SHOC1 (shortage in chiasmata 1)
- SIGLEC11 (sialic acid binding Ig like lectin 11)
- SLC4A3 (solute carrier family 4 member 3)
- SLC8B1 (solute carrier family 8 member B1)
- SMIM10L2A (small integral membrane protein 10 like 2A)
- SOAT1 (sterol O-acyltransferase 1)
- SRRM3 (serine/arginine repetitive matrix 3)
- STAR (steroidogenic acute regulatory protein)
- STOML1 (stomatin like 1)
- TAFA4 (TAFA chemokine like family member 4)
- TBX22 (T-box transcription factor 22)
- TBX3 (T-box transcription factor 3)
- TBXA2R (thromboxane A2 receptor)
- TMEM52 (transmembrane protein 52)
- TRAPPC2L (trafficking protein particle complex subunit 2L)
- TXLNG (taxilin gamma)
- ZDHHC19 (zDHHC palmitoyltransferase 19)
- ZNF275 (zinc finger protein 275)
- ZNF616 (zinc finger protein 616)
- ZNF836 (zinc finger protein 836)
